Cyclosporin A
Homo sapiens, Enrichr library MAGMA Drugs and Diseases

Set type: genes mapped to variants associated with a trait
Resource: https://github.com/nybell/drugsets/tree/main/DATA/GENESETS

Genes (10):
- ABCB11 (ATP binding cassette subfamily B member 11)
- SLC10A1 (solute carrier family 10 member 1)
- SLCO1B1 (solute carrier organic anion transporter family member 1B1)
- PPIF (peptidylprolyl isomerase F)
- CAMLG (calcium modulating ligand)
- PPP3CA (protein phosphatase 3 catalytic subunit alpha)
- SLCO1B3 (solute carrier organic anion transporter family member 1B3)
- FPR1 (formyl peptide receptor 1)
- PPP3R2 (protein phosphatase 3 regulatory subunit B, beta)
- PPIA (peptidylprolyl isomerase A)
